Organism: Homo sapiens
Source: TFLink, small- and large-scale evidence (part 1 of 5)

Targets (17075):
SRSF2, AJUBA, HRCT1, CHRM4, R3HCC1L, TNFRSF25, CAMK1D, SDF4, SLC52A2, TG, C17orf78, FLNC, LSMEM1, SLIT2, SENP1, SAMD12, KCNJ14, RPL26L1, CBFA2T2, NAA10, CRIPT, PHLPP1, ZDHHC11, RNF113B, RORC,
FCMR, KIR3DL1, KCNA3, CPLX3, TXNIP, PCDHGA5, EFEMP1, LCOR, SLC34A3, DOK4, MRPS18C, HEMGN, CLTCL1, IDH3A, UBE2A, MFGE8, REXO5, FBXO38, ISG15, ARG1, SLC9D1, C1orf21, TRPV1, GREP1, FLOT2,
TNPO1, ARHGAP8, SORD, DNAAF8, IGF2BP3, FNDC11, FBF1, OR5M10, ENHO, KIF20A, GOT1L1, FAM178B, CD300LF, STARD6, ZNF282, FAR2, CDH20, MYC, APBB1IP, TIMM8B, PAQR5, SHC1, DGKQ, TRAPPC10, CHRDL2,
OTUD6A, PPP1R1C, TFR2, GLIS3, SRSF12, TIPIN, ZNF112, SPEN, NTSR1, SLC24A1, TRAPPC1, THRSP, PRX, KRTAP5-4, USP51, DENND2D, CLEC4G, DRC12, ALDH1A2, MGAM, EPHA8, SOX18, EVI2B, SLC33A1, ENKD1,
OR10V1, TNFRSF19, DPP7, SERPINE2, TMEM178A, PPT2, EID1, OVOL2, SHANK1, ENO3, DERL3, SHROOM3, TMEM86B, CMC1, GGT5, TLCD5, APOBEC3B, CHKB, LMO3, HSPD1, PRMT7, ZNF577, CBX5, MSN, LDHAL6A,
ANKRD2, WNT8A, RP2, SH2D6, KLHDC8A, CACNA1S, TTC16, PPP1R2, GDPD1, EPHB2, SLC26A6, KAT8, CTNNA2, TRPM2, PAX9, SF3B4, UHRF1, DHX37, KCTD3, FIBCD1, WDR86, LIN37, MAN1C1, CCT3, FOXN1,
FOXO4, AZGP1, CR1, FASTKD2, ERLIN1, BOLL, HOXA9, DAAM1, DUSP29, RASL10A, SPMAP2L, DCTD, GIMAP5, ADPRH, CIMIP6, RPS6KA2, CACUL1, NSFL1C, SLC13A3, ZNF571, FBXW11, MRPS17, SLC25A45, BMF, EDAR,
ZNF707, FAM25G, VRTN, DYNC2LI1, PNLIPRP1, ZSCAN2, RPL8, ZNF496, RNF24, KIR3DL2, AMACR, NUB1, CHD2, CORO2B, TPRN, CSNK2A1, ERGIC1, ZNF610, SOS1, KLHL2, RFK, APCDD1, LIPT1, USF1, CREB5,
PORCN, RINT1, OGFOD1, NDUFA9, SECTM1, SERPINA12, XRCC1, RABL6, VGLL4, L3MBTL4, ZNF12, HMGCS1, CREB3, RXYLT1, MYLK2, TSLIG3B, LANCL3, NKAIN4, CPZ, SMKR1, WHR1, DUSP16, TRANK1, C19orf33, POLR2F,
ANK3, TUBE1, LRRC14B, GXYLT2, TMEM184A, TMEM141, LRPAP1, AQP8, NUDT16, EDN2, CHN2, INTS7, HSPB2-C11orf52, BRD10, MBTPS2, TTC4, SMU1, PHTF1, DHRS11, CCR3, COPS3, GGN, IL1R2, ZNF827, POGLUT3,
TPR, LRCH4, YJEFN3, OLR1, LNPEP, MINDY4B, ANAPC5, COX7A2, FGD6, LHX9, MTX2, DKK4, GART, APOC4, ZNF417, NHLH1, NHP2, C2CD4D, FYB2, EGFR, QKI, CCSER1, CDV3, HAUS1, TET1,
MGAT2, EXOSC10, PMS2, RNASEH2B, HEATR3, CCDC185, CRLF1, ODAM, LAS1L, DUSP23, ZBP1, ZZEF1, SEMA5A, LEPR, SAMD13, GALM, ZNF506, PYM1, FZD5, PAFAH1B2, SPTSSB, RPRML, GSPT1, NF1, APLP2,
CLNK, KLK2, NLRX1, HOXC5, ZNF528, MREG, PCDHGC3, TTC9, CHMP4C, KRT73, NSD2, POU2F2, BTBD19, MST1R, PDZD4, CRABP1, PRAC2, ZNF613, OTUD5, HPN, GBP3, CD163L1, RNASEH2C, SLC16A2, PER3,
GAL3ST4, ITGA4, TERB2, SLC16A5, SAXO2, TM9SF4, EIF2AK1, LRRN2, CPSF3, KY, HACD3, IST1, UGT1A4, UBE2V1, FAM50B, ARF5, GPR155, RNF20, FCN3, SPTAN1, EXT2, L2HGDH, CIP2A, SETMAR, PLEKHM3,
ACOT1, C11orf71, NPAS1, CAMK2D, GABRB2, TENM3, NQO2, TRAF3, GTF2A1L, FZD8, SLC33A2, LCK, KCNB2, SHISA9, MATN4, SLC8B1, DISP2, AMN1, SRCIN1, CARD9, SEL1L, TFPI2, BRICD5, OPA1, TUBB4B,
NANP, CLN5, ARHGEF28, SPATA18, ZNF865, SNCB, CCDC80, LANCL1, ZRSR2P1, UBR7, AKT1, SF1, COLEC10, TMCO2, URI1, APOC1, RAB38, RHEB, ARHGEF6, SGPP2, ZNF600, XPOT, NCEH1, ARHGDIA, SYNGR2,
ADAM15, PLIN5, IMPA1, ELMOD2, MAFB, CRIP3, SFRP1, POR, ZSCAN18, NBPF15, ACSL1, MAN2B2, ZMYND10, TSGA10IP, RPUSD2, HS3ST3A1, TTC21B, XRN1, ALDOC, ARAP1, LRG1, CHKA, ECI2, DMRTA1, GDAP2,
RTL8A, NRP1, CYP3A43, DNAJB4, DDX11, ATF7-NPFF, LARP7, TRIM15, BPIFB6, PWWP3A, MAJIN, NIBAN2, MAGEC2, FGF4, MMP14, TMEM229B, HPCAL4, GPRASP2, ZSWIM1, KDSR, TTPAL, HHIPL2, ZNF764, TMED8, RASL11A,
SFT2D1, SLC45A3, DDX20, ERMP1, UBR1, BUB3, ZC3H8, CACNA2D2, COMT, EIF4A3, STX17, EML5, CIMIP2B, PTPN11, PHYH, PPP1R3G, CEP72, RBM6, IGLV4-60, EFCAB3, VPS37D, SATB1, CHGA, SLC16A7, SLC7A7,
CMKLR2, DGAT1, EXT1, PIGF, TMX4, PLCXD2, AIRE, TMEM131, LOC441493, PGD, CD52, TBX1, MTERF1, FBXO25, NFE2L1, S100A9, DUSP15, EYA1, PTGIS, CBLL2, SPN, TNFSF13, ETV4, HAUS8, DUSP12,
WDR44, SUPT7L, LRRC42, TUBD1, SP140L, CXADR, YPEL4, OAS3, MYBL2, CKLF-CMTM1, ACACA, ITGAE, RPL39L, MASTL, FUT7, CEP44, AMOTL2, DYNLL1, DCTN5, YIPF1, PLK4, NKIRAS2, RAB29, TEX11, NBN,
ING3, CHIT1, DUSP4, LCN2, CCDC200, H2AC20, VNN3P, GABBR2, CD300C, EEF1G, ZNF367, MATCAP1, PPP1R26, TRBJ2-6, SLCO6A1, ZNF358, PPP1R14C, GRAMD4, COX7C, PGAP1, MPLKIP, KMO, MUC5AC, HES6, SMAD1,
ID3, FMR1NB, PPP5D1P, TBX4, PTGS1, KLHDC9, HEG1, FOXS1, CUL7, HELZ2, AP3S1, RSPO3, ALG10B, TMOD4, SLC26A9, MRPS27, SEMA4D, TMEM130, TPP2, CASP9, ING2, ZNF516, ATXN10, ZNF667, AGPS,
PDHB, NR1D1, SFXN3, SEC62, IFT52, ZNF239, XIAP, MFSD11, SNRPA, ZNF440, IGF2, MLLT10, RPS7, RAB6A, UBL4A, ZNF790, COL27A1, NDRG4, DNAJB11, NHERF2, SLC16A4, XKR4, SEPTIN7, SRRM1, DNER,
FBXL16, SASS6, BOLA3, ANKRD42, RFNG, NT5M, HMCN1, PRH1, BMP3, PLAAT2, ATP1A1, ABHD10, FDFT1, PRB2, PANX3, EPN3, ALG3, CA5B, MLNR, PEDS1, MRTO4, NWD2, DEF8, PROCA1, FKBP15,
HSD17B6, RRP12, ZC3H7B, CEP95, DTX2, CIAO1, PAQR6, SOX9, TGFBRAP1, TGFA, PEX19, PALB2, SGCA, RARS2, DAO, MECOM, BRAP, HUWE1, PCDHGB7, TAF6L, ALG9, KDM3A, FGD2, PRMT2, OR5A1,
GAPVD1, IGSF8, CYB561D1, ZNF3, CAPN2, OSBPL3, ADGRA3, SCFD2, PVALEF, NANOS3, RPF1, NTM, TAP2, DARS2, PIK3AP1, PIGS, PIGW, QRFP, ZNHIT6, LYNX1, TCAF2C, LMO4, KCNS2, LANCL2, MYOM2,
PDCD7, UBQLN4, TMEM127, GPATCH3, NDOR1, ADAMTS13, LYZL6, ZNF611, MT1M, SACM1L, MARS2, DTL, ARMCX4, SYNC, PYGB, EDEM2, ELMO3, LNPK, NISCH, LCORL, KATNBL1, NOL12, PITPNC1, COX11, CMTM3,
CEBPZ, MYO1G, SCGB1D2, BCL11B, S100Z, NUP58, C1orf167, CAPRIN2, KMT5A, RARS1, CRTAP, SCGB3A2, ENG, ZNF540, RETN, HSD17B12, SNX13, MBD1, ADRM1, SRRM3, DSC3, EEF2K, AFF3, CDK5R1, PSMD4,
LRIG1, TENT5D, THBS1, ARL8B, SDHC, CYTH4, MRNIP, UBN1, BTBD18, SH2B3, RNF19A, FOXA2, ADGRG4, PIAS1, UHRF2, RGS16, TTC17, RCL1, PRF1, FIGNL2, VPREB1, SNRNP70, MAPRE1, PLA2G4D, MAP3K5,
TMSB10, MYEOV, TEPSIN, INO80, ABCA3, BTBD9, DERL1, SH3BGRL3, UPP1, RHOT2, SLC19A3, FAM199X, UBE3D, PRRC1, LAMA5, GTPBP8, CLMB, KLF17, ZNF584, CCT2, CRB3, HIPK1, SARS2, ZSCAN26, ARFGEF3,
DNMBP, FICD, NR1H3, MAP1A, ARID4B, FARP1, CD28, SLC18A1, IL2RA, SH3BP1, COL19A1, ACSL4, TIPRL, TMEM163, DUSP1, SCN4B, SULT2A1, CELF1, MAP4K1, NIPSNAP2, DLX5, SLC60A1, TAAR6, SFXN2, ZNF703,
TIGD4, MKI67, KRTAP10-12, TEAD4, SH2B2, SUSD6, FOXM1, TMEM126B, CTNNAL1, MUC12, SIRT5, ZNF414, LRRC47, MNT, PICALM, MARCHF9, SEC16B, RPA1, PPP1R3A, MIS12, GOLGA5, TAF1, PRPF18, SLC25A21, KRT27,
GGA3, NPEPPS, TMEM171, SPACA3, USP33, DAGLB, DHX40, KCNH8, SOCS2, SYNPO, GALE, STARD8, MTG2, DDX23, TMEM216, PCGF1, SETSIP, GABRR1, PTGES, FOXH1, PSORS1C1, CEP104, ETV1, CFAP45, PJA2,
RABEP1, WDR54, BHLHE40, MCAT, CARS2, LRGUK, IL27, ABCA10, RPS8, MARCHF8, KLK4, HAS2, TXNL4B, APOBR, IFITM10, IKBKE, C1orf105, TTLL9, ADO, OR2H1, ZNF350, YY1, HAS3, ST3GAL5, AMIGO1,
SEPTIN11, NPHP4, H2BW2, USP53, ZNF7, FGFR1, PANK1, TSPYL2, ASB13, UBOX5, CRHR2, FUT4, LRRC4C, GNL3, TRGJP, IFT43, LTN1, ZHX3, LEPROTL1, BTRC, UBE2N, MKLN1, FAM9C, NDUFA12, CPEB3,
CHAC2, MUC5B, TSSK2, EXD1, ZNF256, KCNN1, ZFP42, DNAJB12, PLD4, MRGBP, WDR13, CYRIA, PRPF8, CFL2, MESP2, MTFP1, CCL20, RPS6KC1, TMSB15A, APOO, PNMT, SEPHS1, TOP2A, CAVIN2, PHF13,
MIMS2, MBLAC1, LGALS3, TSPAN14, ADCY9, JAM3, C13orf46, RRM2B, NDST3, NECTIN2, PCMT1, PTPN22, PLEKHG1, MYO3A, ATF6B, RECQL5, ZNF74, AIMP2, AXL, MFSD2B, SEMA3A, USP38, R3HDM2, ACR, AGT,
PET100, HERC1, BNIP1, AK9, ZNF232, CDC6, TSPAN8, TRABD, CIMAP1C, MNX1, PATL1, TUFT1, BRF1, CDH8, EPHB6, EML2, AQR, PDGFC, SRGAP2B, TSHR, POLR1C, JARID2, AP3M2, LBX1, PXDN,
ITGA3, C2CD4C, ARPC5L, SLC35F1, PALM, MTRFR, SLC36A1, TP53I11, USP7, BCL2L14, PSMD10, METRNL, SLC4A5, SP110, CANX, IFT140, UBR3, MYL6, TRIM16L, ACOT7, USP14, CIITA, TEX13A, RBP1, ADORA2A,
ZNF473, ANKRD50, ATF6, TTC1, IFNAR1, MZT1, LNX1, TACR3, SLC68A1, HRC, LRRC4B, LRRC27, LRRC8C, ATP6V0D2, ARHGAP45, CEP20, RNF5, ZIC5, ONECUT1, GAGE13, TFDP1, PDE8B, ZNFX1, SAMD15, RBM11,
B3GNT9, SNX27, ALDH9A1, MESP1, GCLM, WDR46, SSPOP, SHE, RRP1, S100A7, C1orf159, PLPPR3, PDE1C, SMIM8, IER5L, MATCAP2, ZNHIT2, PARP8, CMYA5, ASPSCR1, CEP135, PES1, CPXCR1, WDR83, MAP3K8,
GORAB, IFT56, EXOC3L4, BUB1, CCDC28A-AS1, SHISA4, RHEX, NNMT, ETHE1, IL15RA, UBE2L5, PDCD11, GPLD1, POGZ, RBPMS, ABRAXAS2, KIF14, KLRG1, RCC1, MACROH2A2, PRMT6, EPB42, ZFHX4, STK38, FBXO3,
ELANE, BTBD7, USP40, ZBTB22, HOXD4, MPZL3, POLR1E, SINHCAF, STOM, PECR, RNF212B, H3-4, PPP1R12A, ANKRD22, CAMSAP1, SLC35A5, VOPP1, CD82, S100A6, COLGALT2, NDUFAF7, DUS4L, BHLHE41, S100A11, CEP170,
CCDC43, CLDN25, C1orf174, TOR3A, LRTOMT, UBR2, RHBG, CATSPERQ, HMGCS2, LRRC26, EFCAB6, RAMP1, CCDC28B, HAT1, FAM168B, F11, PIN1, ZNF174, ATP8A1, GPR107, ARSG, MICB, ZNG1A, DCP1A, OR14K1,
TSPAN32, ARMC12, PLEKHF2, TM2D3, RBAK, KCNC3, TRIM56, GRAMD2A, ITPR2, RCHY1, DAB2, FBXO30, HAGHL, SATL1, PARP2, METTL5, SCAP, MRPS14, PROSER3, KNCN, DND1, EPHA5, LOXL1, MPZL1, IFT81,
FRMD7, HPCAL1, FAU, HIF3A, NR2C2, DAB2IP, FOXB2, MRPS2, PPIC, RIPOR2, CUL1, PRR14L, ILDR1, MED8, DNAJC5B, ADISSP, SPRING, FGF10, GIMAP1-GIMAP5, NFIL3, PIK3CA, EXOC5, FCAMR, ERP29, SNRPD3,
PON1, ID4, TRIP6, DOCK5, DEFB123, TNNT2, ATP11C, WASHC2C, HDGFL1, LRRC43, F13A1, XKR5, ZKSCAN2, TMEM68, CASC3, GEN1, DHRS1, TBCCD1, HMCES, THUMPD3, POGLUT1, CILK1, GLIS2, ACAA2, ZNF550,
HSF2, GALNT6, RNF167, FES, GSTA4, MFSD12, PEX7, PDLIM1, TIMMDC1, POLR2K, KRT23, NBPF11, CDH26, ITGAM, SRPK2, GAS2, ATXN7L3, JPT2, IL15, SERTAD2, ATP5MJ, ZC3HAV1L, TNS3, ZNF626, CUL2,
RTP5, LYSMD4, AGGF1, HMGB3, ATP6V0A4, NUTM1, LARGE1, CLMP, BAZ1A, UBTF, ECI1, ZSCAN20, SLC24A5, PRDM15, PPP1R11, ZNF57, SIGLEC11, CLCN3, CNOT12, RHCE, FOXO3, CA1, EPS8L1, YAE1, PM20D2,
EFR3B, CCDC169, TXNDC11, DCTN2, DUSP3, ATP6V1G1, RAB5B, ELF2, KRTAP4-8, PDP1, SECISBP2L, ATXN7, TFF1, SLC23A2, ZNF546, SIRT3, PPA2, TESMIN, ZNF607, BRWD3, ZNF620, ZNF197, MAGEB1, ZFPM1, CWC22,
CRLF2, GPR19, RAD21, LMF1, CDK2AP1, IGSF3, PCDHGC4, PLP1, ZNF527, TJAP1, H1-10, VPS25, ZNF592, DARS1, AOX1, FANCA, SAMD11, EXOC3L2, ELOVL5, NDUFS5, MAPK4, ZNF841, TBC1D23, DHX58, ROR1,
GPN1, GTF2B, PAMR1, ZBTB10, SREBF1, MYOCOS, CD1E, DCDC2B, BOLA2, MYBPC2, RABAC1, ELAPOR2, CC2D2A, CFAP298, REM2, ATP6V0A1, LRP4, CD34, CAPN1, STEAP1B, SCUBE2, CDNF, DHX36, RBL1, PGCKA1,
ACOT8, SAYSD1, PPP2CB, DRAM1, SMN1, VPS36, RAB10, ZMIZ1, SETD1B, SDE2, TRA2B, SMYD5, STAM2, CCDC148, MEN1, ELOVL2, PSMA2, DENND2B, PRKCB, KHDC1L, TMEM247, USP3, GALT, SCGB2B2, DNM1L,
C1orf210, RADIL, SLC22A11, DEPTOR, LOC645967, CCDC78, C1orf53, TMEM158, NPHP1, CYP27C1, ELFN2, GCC2, RSPH14, CBL, ERG, CCDC82, TNIP2, ALKBH7, AACS, SSNA1, CPA4, XXYLT1, SLC27A3, GRM7, CDK11B,
MED6, ABCC8, MYOT, MTCH1, FAM133A, GLRX2, KCNQ5, BRD4, ZCCHC7, NAGK, PIK3IP1, NEURL1B, RASA3, PACSIN1, VPS4B, SPACA1, YIF1A, FAM217B, MCF2L2, TEF, MLPH, H2BC18, ALDH1L2, SHPK, GNG3,
CCDC158, GASK1B, ARL2BP, SMG7, CRISP1, DDX52, MEGF8, VPS13A, PSMB10, SLC16A12, STRAP, GTSE1, NAPRT, YWHAB, GALNT14, IPO5, TPST2, ATP1B1, C6orf136, GPR4, TBC1D7, COQ6, BRIX1, PGPEP1L, DCD,
CDHR3, GLYCTK, ZNF264, DGLUCY, DYNLT1, PNKD, SLFN12, TRAPPC3, E2F5, SSTR5, TES, MVK, DSCR4, UBA5, BANF1, RBM3, IFNLR1, CELA1, MRPL54, PLXNB1, NR2F2, THUMPD2, UBXN7, HTR2C, TM2D1,
EPHA7, FBXO43, CRYM, ARID5B, CACTIN, CTHRC1, HTR5A, SENP5, SPINK9, FBXL3, HYDIN, CXXC1, TMOD3, PBLD, FMO5, BTN2A1, LIX1L, ZNF260, UBE2Q2P16, GCFC2, USP22, EVA1A, LMX1A, ASB8, AGPAT4,
RGS20, EPCIP, ZNF281, HDHD5, C1R, RPS27A, TMEM109, HSPBP1, CEBPE, CLSTN1, ALOX12B, GPNMB, FAM3B, USB1, LYPD6B, ANXA2, GYPC, NEMP1, ZNF19, APBA1, NUP153, ANKRD39, NCAPG2, ZNF708, SNTG1,
OCLM, CYP26A1, CLPTM1, GLA, FAM89B, PTCD1, RNF181, RUSC1, CCDC110, TRAPPC6A, PLAAT5, LIPT2, BEND5, PLAT, YIF1B, QARS1, MTHFSD, ZBTB35, ST6GAL1, PRKCA, NR4A2, SLC4A10, FRMD1, PPARGC1B, LSM2,
SLC30A4, DNTT, AKAP8L, PDCD5, SRXN1, FBXO5, ZNF461, SH2D4A, ANKIB1, ALDH1A3, SBNO1, ZNF830, DNAJA2, DAB1, HAL, LRRC10B, ANGPTL7, FBXW8, UMOD, ATP5IF1, SNAP91, HTR1D, MAGEF1, ABHD2, NDUFB6,
RFX4, RAG2, CATSPERB, ZC3H4, TMEM121B, RAET1G, TCN2, FAABTP, ISG20, SLC5A9, RUNDC1, GRIN2C, SLC71A1, MOB4, SNRPB, TSR2, POLD3, DERL2, PDGFRA, APOOL, FASTKD3, SYS1-DBNDD2, SLC25A25, CD180, PACS2,
THRA, CARINH, CYP2A7, NXPH3, WSB1, AFG1L, BSN, ARRDC1, EIF4E3, OSBPL6, SP1, USP21, MANEA, INPP4B, HEPHL1, KIF23, BRWD1, TIMP2, KPNA1, CUL4A, CEP57, NPPC, C16orf54, CSNK2B, HTR3E,
PHETA1, TMEM125, FDX2, KBTBD7, ENKUR, PPP1R7, ECSCR, RGPD3, PARPBP, C11orf91, MISO1, ZNF507, SLC44A4, CYP19A1, LPCAT4, PLK5, DLC1, ZFP69B, ZFP28, RPP30, MT-ND4, PDPK1, NIPSNAP3A, KIR2DL3, FAM168A,
MLXIPL, SPATA46, TNFSF14, BAHCC1, NCBP1, USP54, OR13J1, A3GALT2, ACTN2, PEX1, FMR1, SPATA8, RAB11FIP2, TUT1, EMC8, GPR35, GTF3C3, FILIP1, RECK, GEMIN7, DRC1, TMEM238L, ZNF221, CIAPIN1, SFT2D2,
SLC39A3, EP400P1, MPHOSPH10, ATAD3A, FNDC4, INO80B, LOC114841037, OCIAD2, KDM4B, DUSP13B, UBP1, LCN12, INTS9, ZIC1, SEMA3E, CTDSPL2, GIGYF2, SCOC, GPHB5, SLC66A1LP, SCT, SSTR1, FTCD, WRN, LRP2,
CHD7, DENND4A, CHST10, SAMD10, KLF15, TDRD1, PITPNM2, BORCS7-ASMT, FAM13B, LRP5, LYSET, BFAR, IWS1, PRSS48, CAMSAP2, RBPJL, RB1CC1, DDX24, RPL11, CIDEB, DMXL2, FAM221B, PIK3C2B, IGFLR1, C5AR1,
MAP2K5, KRTAP10-9, IMPACT, RPS11, ATG2A, IL6, BBLN, CCDC124, PDE7A, GDNF, TSPAN18, TRBV27, RPL22, PJA1, KRT15, SGO1, ZPR1, BOC, SCRG1, ZBTB46, EGLN2, PDGFD, PGAM5, CNGA3, CITED4,
CDC73, TENT4A, UQCC3, HHEX, RANBP2, LRCOL1, HPS3, ADGRV1, APRT, YEATS2, RHOH, PAAT, TBL1X, COQ3, ARHGAP11B, STX2, RAB11FIP4, DGKI, CCDC137, H1-2, MMEL1, SRRT, ZNF717, SLC35G4, STMND1,
HDX, SCG5, C1orf116, CNIH3, LAMA4, BHMT2, SFPQ, PLEKHA4, GRIFIN, KARS1, SPDYC, SLC24A4, LHFPL2, MOGAT3, PGAP6, ABCD3, FTSJ1, TMTC3, YBX2, FOS, KLC2, SLC6A17, CASZ1, DSCAML1, RCBTB2,
AATF, FCHO1, GSTM3, ST3GAL3, DRC11, AKR1D1, ASCC3, ABHD17C, UTRN, PLEKHO2, NPLOC4, ACHE, MPZ, SORCS3, ATP5MF, TMEM210, IGLV2-8, IGLV5-52, NDUFAF1, GOLGA8B, NFE2L2, PAH, MAPK1IP1L, IRX3, ZDHHC23,
TP53AIP1, NLRC5, DST, ZCCHC12, KCNQ2, KRTAP19-3, SHKBP1, TOB2, CBFB, TUBAL3, METTL25B, GOSR1, ZNF75D, ECT2, ANGPTL8, PLAU, SS18L1, UPF3A, NET1, ST3GAL4, SIK2, ATP6V1B1, TJP2, QSOX1, NUP88,
ATP6V0D1, AP3D1, RNPEP, SOX3, NFATC3, CYP27B1, KRT40, DHRS13, STEAP2, NDUFB7, PRKX, GADD45A, GYS1, LRTM1, ISOC1, ORM1, REV3L, ATF2, FFAR3, PPP1R9B, FOXRED1, ECT2L, ZSCAN31, PSME3, CERS2,
ERI3, OGFRL1, MINAR1, ZNF99, MIOS, POLR2I, SPIRE2, TRBV12-4, NBPF26, RPUSD1, UROS, TERB1, PRCP, UBE4A, CFAP36, CRK, ZNF664, LYRM4, H4C1, RIN2, FBXO34, INTS12, MBOAT2, EVI5L, STAR,
RAP2C, BLTP2, P4HA2, GABARAPL2, GABRA1, DOCK1, INSL5, WDR48, CDK3, NUP54, ITCH, ATP2B1, SOFU1, MED19, TXNL4A, EXTL1, ZMYM4, ELAVL3, ITGAV, PSMB2, VAMP2, CNN1, CWH43, KDELR1, CHIC2,
GRM3, TSSK4, EVA1C, GON4L, FKBPL, UPF3B, TUSC3, PRICKLE2, TWSG1, PPP1R2C, CNPPD1, CLEC4D, C3orf85, DYSF, MC1R, RELCH, TMEM160, TMEM236, HIGD2A, SULT1C2, GCA, VWA5B2, GRAMD1B, TNFRSF18, DAPL1,
ADAM8, TST, ATG9A, ARHGEF25, PSG9, HOXD3, NPHP3, PRXL2C, SH3BGRL2, MRM1, SLC39A13, GSE1, BPIFB3, ZNF770, ASPM, SOX15, SDK2, SLC2A3, SULT6B1, TMEM185B, VWA5B1, AMDHD2, HSPBAP1, TCOF1, DYNC1I1,
PTCHD1, WT1, DVL1, URB2, TLL2, NOL11, ADK, THSD4, KCNH5, SEPSECS, BATF3, TAF1B, PPP2R5E, CASTOR3P, JMJD6, CUZD1, KRTAP12-2, FANCL, TNFRSF12A, ELOA2, NAA80, PDCL2, ZNF253, ECM2, YKT6,
SORBS3, CTBP1, BACH2, HRAS, FLRT2, CALCA, CELF6, SCPEP1, IL12A, HAX1, ARL11, CDK5RAP1, RNF41, DPM2, CNTNAP4, PRR5-ARHGAP8, SLF2, DUSP7, PAN3, PRR14, SNCAIP, ZNF250, DBNL, IL17D, COL4A5,
CYBA, TM4SF1, MMP19, GBP1, ANKMY1, YPEL1, AP5M1, ZFAND5, PABPC5, RASSF7, DDA1, AKNA, ZBTB16, PAPLN, RASSF8, RXFP3, CCDC62, SUMO4, KPTN, NFX1, SLC44A1, MUC22, TRIP13, SEPTIN2, KMT5C,
LGI2, LPAR1, NAA40, HORMAD2, FAM161A, FSIP2, NKTR, HDGFL3, GPR108, FAM163A, ZNF737, ADAMTSL3, ANKRD9, ESD, CFAP58, PALM3, SOAT1, SOCS3, GIMAP7, GBX2, ZSCAN1, AK8, TSC22D2, NAAA, BLOC1S5-TXNDC5,
DCUN1D1, AQP5, USP34, PFKFB1, ARK2N, PRSS12, PEBP4, REPS1, CASP4, HCN3, RPL31, CCDC9B, H2BC14, RPSA, TMPRSS4, LHFPL4, SBF1, EFCAB9, PHC2, CCDC85B, MRPS18B, PAICS, CSF3R, MORF4L1, RAI2,
UBE2G1, ENOX2, CNN2, TTLL6, AREG, TMEM184C, EXTL3, TWNK, IQGAP2, LPAR6, HELQ, CFAP74, PRXL2B, RHBDD1, WDHD1, NRF1, RGS6, NPIPB2, CALM1, AVIL, POMC, RBMXL1, BRMS1, METTL27, TRBV6-7,
SLC12A8, CDRT15L2, WDR90, AARS1, KCTD15, HAND1, PAK2, THOP1, POLR3F, SMIM32, SLC2A12, BIRC2, H2AC21, LSM11, ARPC4-TTLL3, TCHHL1, OXGR1, NELL1, FBXO15, GNAI3, NMNAT3, SCRN3, TMEM255B, UGT8, HSH2D,
SCN3B, GNPAT, LLGL1, IKZF4, GPR180, ACAP1, ZNF638, MRPS11, PRDM6, ABCA7, HOOK3, UBE2W, PCSK2, ZNF704, AIG1, CLYBL, BRDT, DENND2C, IFT54, MUC20, COL6A2, PAG1, AKAP17A, IL6ST, ADPRM,
RAB31, TMEM176A, TMEM239, TMCO5A, PHLDA3, SEPTIN8, CLDN22, GUCY1A2, TSPAN33, ZNF665, GUF1, PSRC1, MAGEA11, PCDHAC1, SPTLC3, MCCC1, CCNH, HMGB2, MTG1, SLC2A1, ABCA5, DDX53, ST6GALNAC4, CRYZL1, MYL4,
PBDC1, SLC25A13, HDHD3, AEBP2, MYO15A, PDK1, CYP8B1, HSD17B14, TOR2A, ENTPD2, SLC16A11, LYG1, COMMD10, UGT1A5, DPY30, SLC43A2, EPB41L1, ORC1, TTC7B, RNF175, ECH1, RPA3, GFI1, RPL23, TPRA1,
TKTL1, USP35, CAMKK1, SLCO3A1, GPR6, ALMS1, TBXAS1, CCDC150, B3GNT2, BRD2, UPK1A, CLDN23, NFE2, ZNF169, EEF1AKMT1, DOK1, KHDRBS1, ETV6, RSPH10B2, SLC18A2, CAV2, LETMD1, MTIF2, NGEF, TRAJ3,
ACTN1, NIP7, SRRD, LAPTM4B, NUP133, C1QTNF3, RAB32, FITM1, DNAAF9, MET, LMBR1L, CST6, WDR3, H2BW1, KRR1, HM13, RESP18, PLD6, SEC14L6, ZNF222, TUBGCP4, KRTAP12-3, MGME1, SOBP, HIPK3,
CEP350, PPP3CA, CAMK1, ZNF280B, TMCC3, LIMCH1, HES4, KRT8, MOB3B, IPO4, LRRC45, GHR, TSLIG2, SLC25A27, TMBIM6, TRUB1, BUD13, NRTN, CAAP1, PYCR1, OR5C1, MAN1A1, TGDS, IRF7, CYSTM1,
SPTBN5, ZRANB3, IQCF6, COTL1, RNF222, CLCNKB, DAG1, TBC1D2B, SOX2, BICRAL, CCDC106, THAP9, DNAJC28, GK, H2AC11, IGHA2, LRWD1, PDGFRL, ZMYM1, MYOM3, CXCL1, PPP1R16B, CFAP96, TMEM108, SLC12A4,
HOXD9, ICAM5, CACNA1H, MSX2, NT5DC2, GNB1L, HLF, MAD2L1BP, NUP85, SAPCD2, TEX29, NOAZFP, GPD1, GPATCH4, DYDC1, CD70, PRSS57, PCED1B, TRERF1, PTPRC, KLF11, ANTXR1, SACK1B, MRPL43, SCD5,
MIGA2, CREBL2, INHBB, NAXE, SPATC1, LENG1, CCDC93, AUTS2, CACNG6, CRCT1, GMEB1, ZFP62, SLC38A8, SLC2A14, ATP6V0C, UBE2E1, CEP41, ZNF311, DPP10, SLC17A3, AGER, DENND6A, DALRD3, STRADA, POPDC1,
MSTO1, ESM1, NUMA1, ASMT, PARD3B, MPV17, MRPL24, FAM228A, PLSCR2, GPAT4, IFITM2, HSD3B7, RIPOR3, RPL12, EFHD1, RAC1, FOSL2, EZH2, LIN52, POLI, NMI, ZNF518B, RDH8, TDRD10, ZNF655,
HBZ, ZBTB48, ELOVL4, IFRD1, SERPIND1, CSPG4, NXN, ZNF608, ABITRAM, PERP, CCDC166, ACP4, ALPK3, ZNF598, TGM6, UXT, MEPE, OIP5, AHSA2P, TAGLN3, MRPL38, ZNF578, GIT2, GRN, GSDME,
VSNL1, RBM23, CSTPP1, LCA5, C19orf38, GLYR1, SLC30A6, LILRB1, S100A1, WIPI1, SPATA2, IRX6, TGM2, ATP7B, CIB3, ZCCHC8, LRRC25, CCDC87, PSG11, OGDHL, ST18, PHB2, PNMA1, MMAA, TGFBR3,
PLA2G5, LCN9, AKR1B15, FBXO22, UST, GPX1, C20orf96, KDM1A, ANKDD1A, PACC1, MIF, SYPL2, ZDHHC6, ZNF670, BCAP29, DEPDC4, ZNF302, TNIP3, PPM1J, GABRD, RIMBP3C, GAK, EHD1, RASL10B, RAB3B,
PGK1, YBX1, PCGF3, NIPSNAP1, SOX12, VAMP4, RAB15, LSAMP, CHD1L, TMED5, DPP9, RPUSD3, MBD3L1, LRP1, PNPLA3, SLC35B1, TMEM121, ZNF641, ERC2, CHST3, SYN1, SIPA1L1, TPST1, INPP5D, COG8,
UBN2, ACP1, BCL9L, FAM47C, TMEM101, RNF145, NEK10, BEND2, SLC25A16, CLSPN, CAPZB, BEND6, SPRR2A, NR2C1, DCUN1D3, PNLIPRP2, PANK3, KCNMB3, VMAC, ZNF558, PSG6, CIDEC, TOPORS, RAB28, LTA4H,
NMBR, ZNF35, ARPC1A, AP4M1, STIP1, ZBTB6, DACH2, EFCAB8, HOXA3, CREM, MMS22L, RDX, GMPS, STX1A, POLR1B, SLC47A2, ZC3H12A, SDC3, SYNCRIP, UBE2C, ORMDL3, IL20, DAXX, CPEB1, TAMALIN,
RALGAPA2, C7orf25, ZBTB34, ZP2, GFOD1, HRG, TEKTIP1, TNXB, SLC2A8, MC5R, KDR, ATXN2, TMEM232, WDR62, RCN3, ZNF20, ZNF548, DGCR8, SALL1, ACKR5, ZNF391, STKLD1, DNAH6, BACH1, ORC2,
LRRC32, RPP40, FDXR, PTCRA, GAL, HK2, SMCO4, APOL4, ZBTB45, ECPAS, IL18, CD46, CSNK2A2, CASP3, ETV5, EMC7, GMPR2, KLHL11, NEK6, NCCRP1, ZBTB25, DRD2, DORIP1, LPIN2, HBP1,
NUP98, SURF6, C3orf18, DEFB133, FEZF1, MLH1, CHMP5, CDH23, SLC17A6, MARCHF10, IQSEC1, FRG1, TFAP2A, PLIN1, SYF2, LGALS13, SEPTIN10, GNA14, UBE4B, PIAS2, ARFGAP1, EEF1D, ADGRB1, STARD9, PRDM8,
RPRM, CLPSL2, PRSS36, C14orf180, KLF2, AHCTF1, ADGRG5, APH1B, SPATA22, GSG1, CD177, UBE2H, AMOT, SDR42E1, PTMA, PTPRCAP, SIRT7, APAF1, HMX1, SRSF6, RCOR3, ZNF433, CPAP, OR3A3, SNRNP27,
RAPSN, LDHAL6B, TAS1R1, SFTPC, TRAF2, LOXL2, MAMLD1, ACTL7A, ZNRF2, DLG1, PATJ, CAPZA2, PDK2, DICER1, TXNDC15, SYK, IGSF21, TIMP4, VPS53, OSGEP, MFHAS1, ANKFN1, IFNL4, HIF1AN, PLAAT4,
HEBP1, SNU13, BAX, NDUFB3, ZRANB2, IGFBP5, MAP6, SELENBP1, NRN1L, CBLN3, SOX17, COPS5, NFATC4, CDR2, IGLV3-21, AMOTL1, IDH3B, CYP26B1, YTHDF2, ID1, SERAC1, ZNF98, PAWR, LRIG3, RETREG2,
CSNK1E, SPPL2B, CCNB1, ARSA, TPMT, MPZL2, HPX, CORO7, TUSC1, FKSG49, AGO4, CEP250, B4GALT1, IGDCC3, IFNA4, PIWIL1, ARC, SLC7A14, MAN2B1, BMP4, PTH2, CACNA1C, CSK, PNMA3, STK40,
TEX55, NDE1, NKRF, IGSF1, GLDC, OTUD1, SMAD5, CENPU, SDHAF1, CNNM2, ADH4, CUL3, ZNF782, SMAD3, CGB1, EEIG1, SLN, ACTL10, SPRED3, ZNF106, SRGAP2C, JAKMIP3, KCNH1, FBXL7, NEDD9,
CLASP2, ECEL1, UBE2V2, TMEM74, IGF2BP2, TRIM58, FAM182B, SLC1A1, PPIL1, WDR83OS, VSX1, SLC35B3, NRGN, HES5, C5orf15, PHETA2, AKAP14, RSBN1L, FER, GNAI2, ZFPL1, UQCC4, ESRP2, TIPE1, ABHD14B,
ZMAT2, ZW10, PHTF2, KDM6A, SPTBN2, DNAAF1, FCER1G, BECN2, CDH22, RPS6KA3, PRKD3, ACAA1, MAML1, ASPHD1, NCAN, RRP8, GDF15, ZNF589, ACSF2, ARHGAP9, RCE1, ATPSCKMT, FIGLA, CDK8, RCAN1,
FUT3, BGN, XKR8, ZBED3, ADH5, SLC40A1, NAP1L6P, CCDC194, XPR1, ZNF182, NABP1, OAT, PDE3B, C1QTNF12, XRCC6, EID3, C1QTNF4, UCK1, CCDC121, VSIG10, PLCG2, FAM91A1, VNN2, ASIC1, KLHL26,
DCP2, SWT1, SLX4IP, ACVR1, SELENOW, PDLIM7, CIMAP1B, SHOC1, S1PR5, UCK2, DPY19L2, GNRHR, CAMK2N2, SAT2, SYT6, CLEC3B, MCM9, HEPACAM2, H2AC12, OR5T1, KIRREL3, ADAM33, AK2, NT5C, LAIR2,
M6PR, CRYL1, CD80, FEM1A, SLU7, GSKIP, DPCD, CNGB1, MT-ND4L, GIPC3, ITGA2B, PREP, SRM, ZNF513, ADGRA2, SLC6A20, CDKL5, LRRC37A3, HOOK2, DENND5B, DMD, IRF3, STXBP6, C1orf216, MAT2A,
SPRYD3, CDK17, CRTAC1, RBM12, NEK4, CFTR, NEUROG3, CYTH2, GNB4, KIF6, TOMM70, ARPC5, C15orf62, GIMAP1, FAM107A, KCNC2, GUCY1A1, ZNF318, SLC22A4, FBXO7, NENF, RAI14, HSPB7, TRPC3, DNAJC27,
CCDC86, PRPS1, LONRF3, IL17RA, PHACTR1, UTP4, MMAB, SLC25A4, COA6, PCDH10, PDE9A, KCNA4, STXBP5L, USO1, RSPH10B, CA13, TNK1, CHRNA4, TBCD, PTS, TMEM59L, TCF7L1, TRIM45, SLC16A13, NTAQ1,
ALKBH6, SLC17A2, TMCC1, SV2B, ERRFI1, AADAT, PIK3CD, ZBTB12, FAM227B, HAO1, HP1BP3, ZNF408, SPART, BRINP2, ZMYM3, CDH12, RNPC3, ZNF672, BAG2, KIAA1210, A1BG, PLCB1, ACAT2, ZFYVE1, ANO9,
ADGRL4, IGSF9, NOL10, RGS22, TMEM120B, ZNF569, ZDHHC14, LMTK2, PSD4, TFB2M, CLGN, ATP4A, ANO4, NSMCE1, PPIL6, ARHGAP27, F11R, RANBP1, LTB4R, EXOSC1, ZNF329, FILIP1L, GRIN3A, FBLN2, ACER1,
NOTCH3, TBX2, ZNF133, F7, XKR6, SRSF9, ACTR3, HECTD4, ZNF142, ZNF773, MS4A6E, SPATA31H1, SERPINH1, EIF2B5, RIC1, C1GALT1C1, MELTF, KRTAP1-4, METTL13, CNOT9, JPT1, SHC4, DENND4C, DDR2, PDGFA,
PSMC3IP, TACR1, EMP2, CASKIN2, USP37, PHF19, EPHA1, DNAJC16, PROS1, ROBO3, PRR11, FCRL2, SLC67A1, ALDH18A1, DYNLT5, MYT1L, SLC4A9, MTNR1A, IER5, SSX2IP, PAQR4, NCR3LG1, FANCB, FAM47E, ACBD7,
TRIP10, MARCO, WSCD2, RAB21, ZNF320, ZFHX3, NR5A2, VASP, IL13, ZNF92, BCL2, CCHCR1, NEURL2, ZBTB37, VAMP7, ECHDC3, TRIM28, DRC11L, FUOM, TRBJ2-4, SNX8, CALML4, MED18, PKIG, RASGEF1C,
STAC2, FANCM, PNMA6E, TRAF4, DFFA, MMP1, DENND11, EP400, IQCN, OCC1, ACSBG1, SPI1, VPS13D, H2BC26, TRPC4, TIPE2, ZBTB11, KDM2B, VANGL1, GAS2L3, HSD17B4, PLEKHH3, AP2S1, CGREF1, SPATA13,
MYO6, NAGS, FRAS1, ENPP4, PPFIBP1, HYPK, CCDC66, FKBP1C, GNG13, CLC, GLRA3, CD99, GAMT, NALF2, WNT10A, PPIB, DPP8, APLN, PSTPIP1, ARHGAP15, CTTNBP2NL, NTNG1, FOXC1, PRDM1, PANX2,
RUBCN, RSAD1, C4BPB, NRARP, C2CD5, ABHD14A-ACY1, PPP1R37, PCDHA9, RABEPK, HPRT1, RPL38, PYCARD, NFKBIE, PRORP, PLAGL1, TYROBP, DPF3, DNLZ, PRMT1, SPRY4, FOXE3, SPATC1L, MRPL42, SPAG6, TRIP4,
NME1, EFNB1, SAE1, OTUD3, RNF38, LY6G6D, TSPYL1, TMEM135, SORBS2, VN1R2, RESF1, ACCS, SUSD1, SMIM19, SLFN13, SCGN, SKI, FCER2, EBF1, SYT15, RAB3IL1, EFHB, KCNH6, NANOG, PTHLH,
S100A10, ABHD16A, TSPAN11, EFHD2, IL11RA, MAP4, NAPG, PEAK1, CAP1, KCNJ15, DPP3, LAMP2, EIF1AD, SENP7, PRRC2A, MT-ND6, FMN2, CYGB, CYP1A1, TPCN2, COX8A, HECTD1, CYP1B1, UTP25, MTR,
COL2A1, ANGEL1, C9orf50, ADGRL1, NRBP1, CTSZ, MED30, SLC9A5, MEIOSIN, NMNAT1, MDH1, PEX5L, TRBV2, HFM1, MB, TBX6, MSL3, TSSC4, HSD17B10, ZNF155, CMTM6, TC2N, HSPH1, VSX2, DHX32,
KLHL35, GREM2, KRTAP4-2, SGTA, CREB3L3, ABCB1, BLK, TRAPPC2, PPP4R2, CDC42BPA, NUDT9, NGLY1, CHST14, CERCAM, MMP16, TMED3, TM6SF2, PCDHA1, BOLA1, MYBL1, ZNF692, IMPDH2, MUSK, SKAP1, NATD1,
CYP20A1, MAU2, MTBP, SP8, SLC38A5, KYNU, SIRPA, EIF3L, LTBP1, SLBP, VASN, CAMK2A, MSANTD2, ZDBF2, BZW1, CCDC154, MYLIP, OR1L1, DHX8, ZBTB8A, TP53I13, KLK10, TMEM267, OXTR, ODAD2,
CHUK, TASP1, SQSTM1, STAT6, ARV1, SRSF10, UPK1B, ZZZ3, ERLEC1, RBM7, RNF4, CDC26, CFAP20, RBM27, SLC7A4, KIF16B, P4HA3, CTBP2, AEN, PNO1, SMARCD2, LAPTM5, TADA3, AAAS, OBSL1,
COA5, CERKL, DUSP14, MASP1, DCPS, SLC25A51, ZNF431, NUBPL, FUBP3, COQ7, FAM169A, SLC45A1, FBXW2, B4GALT4, PCDHGA11, ARHGAP28, ZNF888, REXO2, KIF26A, ESRRB, ACOT13, RELT, MAP1LC3A, ARTN, GARS1,
PKDREJ, NECTIN4, TCTN1, EPB41L3, PFKL, GNGT2, SLC45A4, ABR, SRPRA, NKX2-1, VTI1A, MRPL18, ZBTB1, GDF2, D2HGDH, SLC9A7, FSD1L, ATF7, RSL24D1, TUBGCP3, TBCEL, PEX13, JMY, PSMD12, TMEM191C,
ATP5MG, NUCB1, DFFB, SERPING1, TMEM70, CENPX, MKRN2, S100B, EIF4EBP2, CYSRT1, OR2T12, COL4A3, CAPN8, EPB41L4A, CERS5, FAM110C, B2M, TMEM92, KCNIP4, POLR2B, GPR101, KRABD4, MYH11, SLC35A3, LIMS1,
PMAIP1, PIK3R2, CLK1, PRR36, WNK3, PTMS, UQCRC2, CDC40, VXN, CELSR3, EIF2B3, SERPINA3, MYOG, WDR89, PRLHR, ZCRB1, PIP5K1B, AMER3, EIF4E2, CCND2, CIMIP4, MPHOSPH9, ACTL6B, RTL10, DTYMK,
ELP3, CREBRF, AP1G1, ZDHHC12, OTOP3, WDR25, ANGPTL6, TSNARE1, FMO1, RAB25, PHOX2A, BLCAP, MTHFD1L, BDH2, FMC1, SLC26A1, MKRN1, SEM1, MYBPH, TP53I3, SLC13A4, DNAJC24, KCTD18, GTF2H1, DNAAF6,
GRIN2A, CMPK1, GNPTG, COL17A1, KLK15, KLHL30, TBC1D4, GORASP1, KCNQ1, CYRIB, CIBAR2, SRC, FAM131C, NQO1, GPR132, TARDBP, CD84, SH3BGR, APEH, OR2F2, ARHGAP20, EMC4, ZNF502, RNF11, LPCAT2,
TCEAL9, GLI4, TMEM39A, KBTBD8, GPR157, NUP62CL, SH3GL2, BSCL2, PLEKHJ1, ASB17, GOLGA4, SACK1D, FSCN1, CFAP46, POU4F1, CALCOCO2, SPESP1, AURKC, KRTAP4-9, DERA, LOXL4, GLRA2, PODN, RIOX2, PROM1

Transcription factor: TRPS1 (transcriptional repressor GATA binding 1)
